# Chromosome 10

Organism: Sus scrofa
Source: miEAA, miRBase Chromosomes mature

microRNAs (14):
ssc-miR-181a ssc-miR-181b ssc-miR-194b-3p ssc-miR-194b-5p ssc-miR-215 ssc-miR-23b ssc-miR-24-2-5p ssc-miR-24-3p ssc-miR-27b-3p ssc-miR-27b-5p ssc-miR-664-3p ssc-miR-664-5p ssc-miR-7-3p ssc-miR-7-5p
